disordered domain specific binding
Mus musculus, Gene Ontology annotations

Binding to a disordered domain of a protein.

Identifier: GO:0097718
Parent terms: is a protein domain specific binding
Aspect: molecular function
Evidence codes: IDA direct assay; IEA electronic annotation; IPI physical interaction; ISO sequence orthology

Genes annotated directly (12):
- Myo5a (myosin VA): enables, IPI with Mlph PMID:17513864
- Ezr (ezrin): enables, IDA (has input UniProtKB:P32004) PMID:18321067
- Rrm1 (ribonucleotide reductase M1): enables, IPI with Rrm2 PMID:8130196
- Smtnl1 (smoothelin-like 1): enables, IPI with Smtnl1 PMID:22424482
- Keap1 (kelch-like ECH-associated protein 1): enables, IPI with Nfe2l1 PMID:16581765
- Crebbp (CREB binding protein): enables, IPI with UniProtKB:Q9Y6Q9 PMID:11823864; IPI with UniProtKB:Q99967 PMID:14594809
- Siah1a (siah E3 ubiquitin protein ligase 1A): enables, IPI with Cacybp PMID:15996101
- Gja5 (gap junction protein, alpha 5): enables, ISO; IEA
- Ap2a2 (adaptor-related protein complex 2, alpha 2 subunit): enables, IPI with UniProtKB:Q05140 PMID:11756460; IPI with UniProtKB:Q27974 PMID:12732633
- Hspa2 (heat shock protein family A (Hsp70) member 2): enables, IEA
- Ap2m1 (adaptor-related protein complex 2, mu 1 subunit): enables, IDA (has input UniProtKB:P32004) PMID:18321067
- Ctnnb1 (catenin beta 1): enables, IPI with Cdh1 PMID:11121423; IPI with UniProtKB:Q24298 PMID:11121423

Genes annotated directly: enables, ISO (10):
Cdkn2a Cdkn2b Dffb Gapdh Gapdhrt Gapdhrt2 Gja1 Hspa1a Ncoa3 Tpm1

Genes annotated directly: enables, IEA; ISO (14):
- Bcl2l2 (BCL2-like 2)
- Cltc (clathrin heavy chain)
- Fkbp8 (FK506 binding protein 8)
- Fyn (Fyn proto-oncogene, Src family tyrosine kinase)
- Hsp90aa1 (heat shock protein 90, alpha (cytosolic), class A member 1)
- Hsp90ab1 (heat shock protein 90 alpha (cytosolic), class B member 1)
- Kcna1 (potassium voltage-gated channel, shaker-related subfamily, member 1)
- Mdm2 (MDM2 proto-oncogene)
- Numa1 (nuclear mitotic apparatus protein 1)
- Ppil1 (peptidylprolyl isomerase (cyclophilin)-like 1)
- Rb1 (RB transcriptional corepressor 1)
- Smad2 (SMAD family member 2)
- Tead2 (TEA domain family member 2)
- Trp53 (transformation related protein 53)
